Organism: Xenopus laevis
Source: Gene Ontology annotations
Aspect: molecular function
Evidence codes: IEA electronic annotation

Genes annotated directly (2):
- pgk1.L: enables, IEA
- pgk1.S: enables, IEA

GO term: phosphoglycerate kinase activity
Catalysis of the reaction: 3-phospho-D-glycerate + ATP = 3-phospho-D-glyceroyl phosphate + ADP + H+.
Identifier: GO:0004618
Parent terms: is a kinase activity; is a phosphotransferase activity, carboxyl group as acceptor
